extrinsic component of postsynaptic density membrane
Homo sapiens, Harmonizome dataset SynGO Synaptic Gene Annotations

Set type: biological term
Association: gene-biological terms associations from curated gene annotations
Measurement: association by literature curation

Genes (11):
AKAP9, CNKSR2, DGKB, DGKI, FGF22, OLFM1, OLFM2, PDE10A, RNF10, SCRIB, TIAM1
